Organism: Homo sapiens
Source: ChEA3 tissue library, endocrine glands
Content: genes co-expressed with the factor in samples of this tissue

Co-expressed genes (299):
ARID1B, CDK13, RALGAPA2, SETBP1, CHD6, RANBP2, HECTD4, ATXN1, MYCBP2, UTRN, TRRAP, AFF1, BPTF, VPS13D, MDN1, PATJ, AP000769.1, BLTP1, USP34, HEG1, NPHP4, DMXL1, CREBBP, MARF1, ALMS1,
PCM1, HERC1, TRAPPC10, SETX, ZFYVE9, PRDM2, NR3C2, KMT2A, NCOR1, GTF2I, SCAF11, RAPGEF2, MAP3K2, LRBA, GLIS3, TNRC18, FGD6, DOCK1, GOLGB1, ZNF507, AKAP13, SYNE2, SPTAN1, YLPM1, BIRC6,
KDM4C, PTPRJ, AFDN, HECTD1, MTR, HUWE1, ZXDC, KIAA1671, BICRAL, PTPN13, SLC5A3, CFLAR, GLG1, MYO9A, TCF20, NF1, TASOR2, MON2, CAPN7, MACF1, ZNF471, EP400, RABGAP1, KMT2C, AGAP1,
NIPBL, ZNF621, SPECC1L, RREB1, MPRIP, VPS13C, FER, TRANK1, KMT2D, PRPF8, CPLANE1, USP9X, ZNF740, MYO5C, CNOT1, MAGI1, MED13L, SORL1, APOL4, ZNF84, NSD1, DNAH6, RALGAPB, NFXL1, PUM2,
DIDO1, MAP3K4, ARAP2, NR2C2, PHF3, ITSN2, DYNC1H1, GTF3C1, SPTLC3, SZT2, ARHGAP31, RP11-124L9.2, TULP4, CRYBG3, LRRC37A4P, ERVW-1, HERC2, UBR3, ASAP2, FMNL3, SASH1, RP11-632K20.7, KIF13A, TMTC2, IGSF9B,
AC026348.1, DDHD1, RP11-848G14.5, GRHL2, RGPD8, RNF169, DDX3P1, STAT3, ZNF354B, UNC13B, ARHGEF12, HIVEP2, SETD2, PBRM1, BCL2, PTPN21, MECP2, EPB41L5, RP11-73M18.11, PRKCH, ERCC6, SETD5, ITPR1, AAK1, TRIM33,
CARINH, SPG11, RAB11FIP1P1, DNM1P47, LCLAT1, FYCO1, AHNAK, SMG1P1, LRIG3, USP54, RBL2, ZNF250, THADA, RP11-220I1.4, CREB3L2, RELCH, FAT4, CTNND1, MAP3K1, NOPCHAP1, CLEC16A, CABIN1, KDM3B, B4GALNT2, TRAK1,
PTPRG, VPS13A, ATP8B1, ZNF772, SORT1, CEP192, DDX17, RABGAP1L, C2CD5, NBPF10, RP11-320P11.1, DOP1A, CEP128, NAV2, PLXNA2, WWC2, STK33, ZZEF1, HIPK1, PIKFYVE, NEBL, SACK1B, CLIP4, ADGB, RP11-98J23.1,
RAPH1, FAM168A, TBC1D5, CTD-2553L13.7, SEMA4D, NMNAT1P1, HIPK3, BBS9, ZNF236, GOLGA4, SNTB2, DOCK3, LRP6, LRP2, DOCK11, PRDM11, ZNF592, JADE1, ULK4, KIAA0825, RP11-317B17.4, N4BP2, PIK3R4, SIK3, RP11-95J11.1,
CMTM4, INO80D, NOTCH1, ZNF808, PARP14, AC124312.1, ATP9B, COL4A3, MTMR3, CELSR2, TLE3, ZBTB44, HTT, NUMA1, RPL17P17, TGOLN2, PKP4, TAF1, FBXO42, WDR7, RP11-822E23.6, RIPK1, KAT6B, KLF13, WDFY3,
TOP2B, PTPRS, CELSR1, SCAF8, FNBP1, ARHGAP35, HTR1DP1, CDKL2, ARHGEF34P, NSFP1, OCLN, GAPDHP39, RP11-106E7.1, SLC2A3P2, SP1, CUBN, MAML2, PJA2, REV1, BOD1L1, PFKFB2, SVIL, ZNF736, SMARCA2, DOCK9,
YEATS2, BMP2KL, DENND11, FOCAD, NKTR, CDON, MATR3, ZNF91, EIF4G3, BAZ2B, PIK3CB, ARHGEF17, STUM, SLC20A2, CCDC148, PTPRM, SNX19, SLIT3, DOCK5, NBPF9, ZNF407, EP300, NONOP2, CHD7

Transcription factor: SPEN (spen family transcriptional repressor)
